Organism: Macaca mulatta
Source: Gene Ontology annotations
Aspect: biological process
Evidence codes: IEA electronic annotation

Genes annotated directly (2):
- PPP2R3C (protein phosphatase 2 regulatory subunit B''gamma): involved in, IEA
- SMG5 (SMG5 nonsense mediated mRNA decay factor): involved in, IEA

Further genes annotated to more specific terms (5):
INPP5K MTMR2 MTMR3 MTMR9 SRC

GO term: regulation of dephosphorylation
Any process that modulates the frequency, rate or extent of removal of phosphate groups from a molecule.
Identifier: GO:0035303
Parent terms: is a regulation of metabolic process
Regulates: regulates dephosphorylation
Child terms with annotated genes: negative regulation of dephosphorylation (1); positive regulation of dephosphorylation (1); regulation of phosphatidylinositol dephosphorylation (3)
